response to L-leucine
Arabidopsis thaliana, Gene Ontology annotations

Any process that results in a change in state or activity of a cell or an organism (in terms of movement, secretion, enzyme production, gene expression, etc.) as a result of a L-leucine stimulus.

Identifier: GO:0043201
Parent terms: is a response to amino acid; is a response to nitrogen compound; is a response to oxygen-containing compound
Aspect: biological process
Evidence codes: IEP expression pattern

Genes annotated directly (1):
- PTR3 (peptide transporter 3): acts upstream of or within, IEP PMID:15889294
